DNAJC12
Homo sapiens, Enrichr library BioPlex 2017

Set type: proteins that physically interact with the named protein or belong to its complex
Resource: http://bioplex.hms.harvard.edu/

Genes (14):
ANTXR1, ARL4C, EMILIN1, ERI2, ITLN1, LIPH, PLPPR2, PRMT6, SLC2A4, SUCLG2, TH, TOMM20L, TPH1, TPH2
